Organism: Homo sapiens
Source: miEAA, miRTarBase mature

microRNAs (11):
hsa-miR-4717-3p, hsa-miR-4317, hsa-miR-642a-3p, hsa-miR-1307-3p, hsa-miR-6741-3p, hsa-miR-642b-3p, hsa-miR-8485, hsa-miR-425-5p, hsa-miR-4638-5p, hsa-miR-4643, hsa-miR-5001-3p

microRNA set: PNMA8A
